VWF C
Homo sapiens, Enrichr library Pfam InterPro Domains

Set type: genes whose proteins contain a domain or belong to a family
Resource: ftp://ftp.ebi.ac.uk/pub/databases/interpro/

Genes (27):
VWCE, THBS2, MUC2, NELL2, BMPER, COL3A1, CHRD, COL5A2, VWC2, COL1A1, SSPOP, COL2A1, PXDN, PXDNL, CCN3, ECM2, CCN1, VWF, CHRDL2, MUC5B, CCN4, THBS1, NELL1, IPR001007, CCN5,
CRIM1, CHRDL1
